Organism: Mus musculus (genes given as human orthologs)
Source: Harmonizome dataset ENCODE Transcription Factor Binding Site Profiles
Set type: transcription factor binding site profile
Association: gene-transcription factor binding site profile associations by binding of transcription factor near transcription start site of gene in cell line
Measurement: transcription factor DNA-binding by ChIP-seq

Genes (1354):
AAAS AADAT AANAT ABCA2 ABCA3 ABCB8 ABCC8 ABHD8 ABR ABRAXAS1 ABT1 ABTB2 ACBD4 ACCSL ACHE ACRBP ACSS2 ACTR1A ADAMTS16 ADAMTSL5 ADAR ADCK5 ADGRF3 ADK ADNP
ADPRHL1 ADSL ADSS1 AFG2B AFMID AFTPH AGFG1 AHSA1 AIPL1 AJM1 AKAP14 AKAP8L AKT1 ALDH16A1 ALDH18A1 ALDH5A1 ALG5 ALG8 ALKBH2 ALKBH7 ALOX12P2 ALS2 AMH AMN ANGPT1
ANKRD13B ANKRD2 ANKRD39 ANKRD40 ANKRD46 AOC2 AOX1 AP1M1 AP1M2 AP3M1 AP4E1 AP5B1 AP5S1 APBA1 APLF APMAP APOB APOL2 AQR ARF5 ARHGAP30 ARHGDIA ARID3A ARK2N ARL2
ARL5C ARL8B ARMC5 ARMC7 ARPC3 ARPC5 ARRDC2 ARRDC3 ARTN ASAP2 ASB4 ASGR1 ASIC1 ASIC5 ASL ATAD1 ATG101 ATG9B ATOH8 ATOSA ATOSB ATP5MC2 ATP5MJ ATP5PB ATP6V0E2
ATP6V1D ATP6V1G2 ATP8B2 ATXN1 B3GAT2 B3GNT8 B4GALT7 B9D1 BAMBI BATF BAZ2A BBS10 BCAS2 BCL2 BCL2L1 BCL6B BCLAF3 BDH2 BECN1 BHLHE40 BICDL2 BLOC1S4 BLTP2 BLVRB BNIP2
BOLA2 BPI BSND BTBD16 BTBD18 BTG1 BTNL10P BUB1 BUD13 BYSL C11orf16 C11orf86 C12orf56 C16orf46 C16orf90 C19orf12 C1orf52 C1QBP C1R C1RL C1S C2orf42 C6orf89 CABIN1 CABP1
CACNB3 CACYBP CALCOCO2 CARS2 CASKIN2 CASTOR1 CATSPERZ CBFA2T3 CBL CBLC CBY1 CCDC110 CCDC124 CCDC126 CCDC137 CCDC186 CCDC42 CCDC73 CCDC83 CCDC88C CCDC97 CCIN CCL1 CCNY CCP110
CCR4 CD276 CD300LD CD300LG CD6 CD7 CDC123 CDC16 CDC42BPG CDC50CP CDC73 CDH10 CDH23 CDH24 CDIPT CDK18 CDK2AP2 CDK5RAP1 CDK5RAP3 CDK9 CDKAL1 CDKL4 CDS2 CEACAM1 CEACAM19
CELF5 CENPC CENPS CEP120 CEP162 CEP164 CEP70 CEP76 CERCAM CFAP210 CFAP276 CFAP299 CFAP68 CFAP77 CFAP97D1 CGNL1 CHCT1 CHD1L CHEK2 CHIT1 CHMP7 CHP1 CHPF CIAO3 CIBAR2
CIDEB CIPC CIROZ CLDN20 CLPB CNIH1 CNMD CNN2 COG1 COL13A1 COL1A1 COL9A2 COMMD1 COMTD1 COX14 COX19 COX4I1 COX6A1 COXFA4L2 COXFA4L3 CPED1 CPLANE2 CPLX2 CPSF1 CPSF7
CPZ CRB2 CRBN CREBL2 CRH CRIPTO CRLS1 CRY1 CRYBA2 CRYZ CS CSDC2 CSF3 CSGALNACT1 CSHL1 CSK CST6 CSTL1 CTDSP1 CTHRC1 CTSO CUL5 CWF19L2 CXCR1 CXCR4
CYP46A1 DACT3 DAZAP2 DBNL DCTN1 DDIAS DDO DDX18 DDX20 DDX24 DDX41 DDX46 DECR2 DENND2B DENND6B DENR DERA DET1 DGCR6 DGKE DHRS1 DHX34 DHX58 DHX8 DIAPH1
DIP2A DIP2B DISC1 DLK2 DNAH1 DNAH9 DNAJB5 DNAJC11 DNAJC12 DNAJC22 DNAJC27 DNER DNM1 DNMBP DOK4 DOP1A DOP1B DPH7 DPYSL5 DRC12 DRC2 DTL DTWD2 DTX3L DTX4
DUOXA1 DUS3L DUSP1 DUSP13B DUSP16 DUSP23 DUSP3 DVL2 DYNLT2 DYNLT5 ECT2L EDAR EDN1 EDRF1 EEF2 EEF2KMT EEIG2 EFNA1 EFNA4 EFNB1 EGR1 EHBP1L1 EHD2 EIF2S1 EIF3F
EIF3G ELAPOR1 ELF3 ELF4 ELN ELOB EMC8 ENOPH1 ENTPD6 EPHA1 EPHA4 EPPIN ERAP1 ERBB3 ERCC1 ERCC4 ERCC5 ERH ERLIN2 ERMARD ERMP1 ERP27 ESCO1 ESPN ESR2
ESS2 ETS2 EXD1 EXOG EXOSC6 EXOSC8 EXT2 FAAP20 FADD FAF2 FAM131B FAM133B FAM161A FAM178B FAM187B FAM220A FAM227A FAM89B FANCA FASTKD5 FBL FBP2 FBXO33 FBXO34 FBXO43
FBXO7 FDXACB1 FEM1A FERRY3 FES FFAR1 FGF7 FIG4 FITM2 FLNB FLT3LG FNDC8 FNDC9 FOXD2 FOXS1 FRG1 FUCA1 FXYD3 FYB2 GAA GABPB2 GADD45G GASK1B GATA3 GBGT1
GBP2 GBP3 GCC1 GCLC GCSAM GDF15 GDF2 GDF5 GEMIN4 GET1 GFI1B GFM1 GGA1 GGT7 GIMAP3P GIMAP8 GINS4 GIPC3 GIPR GLI1 GLIPR2 GLOD5 GLYCTK GNAI3 GNAT1
GNG10 GNG7 GNG8 GNL3 GNL3L GNPDA1 GNPTAB GOLGA2 GOLGB1 GORASP2 GOSR1 GOT1L1 GOT2 GPAA1 GPR160 GPRASP2 GPRC5B GPX8 GRK2 GTF2H2 GUCA1B GUCY1B2 GVINP1 GYPA H1-6
H2AC13 H2BC13 H3-3A H4C11 H4C3 HAS2 HBQ1 HCRT HCRTR1 HDAC10 HDDC3 HEPACAM2 HES2 HGFAC HIC1 HIF1AN HJURP HLA-DOA HM13 HMG20B HMGCS2 HNRNPDL HOGA1 HOOK2 HOXA3
HOXC10 HOXC5 HPS1 HS1BP3 HSCB HSD17B14 HSD17B6 HSD3B7 HSH2D HSPB9 IDNK IFIT2 IFITM3 IFNG IFT122 IFT38 IFT46 IGFBP4 IGSF11 IL12B IL27RA IL6 ILF3 INKA1 INPP5E
INSYN2B INTS1 INTS14 INTS7 IQGAP2 IRAK2 IRAK3 IRF5 ISCU ISG20L2 ISLR2 ITGA10 ITGA8 ITGB6 ITGBL1 ITIH1 ITPK1 JAGN1 JRK JUN KANSL1 KAZALD1 KBTBD13 KCNA7 KCNH1
KCNJ2 KCNK13 KCNK4 KCNQ3 KCTD11 KDELR1 KDM1A KDM3B KDM7A KIDINS220 KIF1B KIF20B KIF23 KIFC1 KIFC2 KLC2 KLF16 KLHDC10 KLHDC9 KLHL22 KLHL24 KLK10 KMT2B KPNA6 KPTN
KRTAP10-7 KRTCAP2 LACTBL1 LETMD1 LGI4 LHFPL7 LIF LIPG LMO1 LMOD3 LOC100505478 LOC100505767 LPAR1 LPCAT3 LRCH1 LRP4 LRRC15 LRRC3C LRRC59 LRRC66 LRRC71 LRRC73 LRRK1 LRRN3 LSM11
LSMEM1 LSR LTB LTB4R2 LTBP1 LTBP2 LTBP4 LYRM9 LYZL6 M1AP M6PR MADCAM1 MAFA MAFB MAGIX MAN2B2 MAPK1IP1L MAPK9 MAPKAPK3 MAPKAPK5 MAPKBP1 MARCHF9 MARF1 MARS1 MATCAP1
MBD4 MC1R MC3R MC5R MCM5 MCPH1 MEAF6 MEAK7 MED20 MED23 MED4 MEGF10 MEGF8 METTL17 METTL21A METTL25B METTL2A METTL5 MFAP1 MGLL MICAL2 MICAL3 MIEN1 MIPEP MIR1199
MIR129-1 MIR143 MIR145 MIR148B MIR24-2 MIR27A MIR2861 MIR3065 MIR338 MIR375 MIR3960 MIR449A MIR449B MIR449C MIR484 MIR615 MIR760 MIR92B MISO1 MLF2 MLST8 MOB3B MOCS1 MPND MPP2
MRGBP MRM1 MRM2 MRPL17 MRPL34 MRPL38 MRPL4 MRPL45 MRPL53 MRPL9 MRPS16 MRPS33 MS4A10 MSANTD1 MSH4 MSL3B MSRA MTF1 MTFMT MTFP1 MTHFD2 MTHFS MTMR6 MTMR9 MTRF1L
MTTP MTX1 MUC1 MUS81 MXD1 MXD3 MYH11 MYO10 MYO1A MYO1D MYO1H MYO3B MYO7A MYOF MYOG MYOZ1 NABP2 NAE1 NAGPA NARF NBN NCAPH NCBP3 NCEH1 NCF1
NDUFA3 NDUFA6 NDUFAB1 NDUFB10 NDUFB7 NDUFB9 NDUFC1 NDUFV2 NECTIN2 NEDD4L NEK8 NEMP1 NEMP2 NFATC1 NFIL3 NFKB2 NFKBIL1 NFX1 NGDN NGFR NHEJ1 NHP2 NIBAN3 NIFK NIPAL1
NIPSNAP2 NIT2 NKIRAS2 NLRX1 NME1 NME8 NMUR1 NOB1 NOC3L NOG NOL11 NOL9 NONO NOP10 NOP56 NOP9 NOPCHAP1 NOTUM NOXA1 NPC1 NPDC1 NPFF NPL NPM3 NPR2
NR6A1 NRXN2 NSFL1C NSUN5 NT5C1A NT5M NTN5 NUDT1 NUDT5 NUP133 NUP160 NUP50 NUP98 NUS1 NWD1 OGFOD2 OLFML3 OPN5 OR2AG2 OR51M1 OR6S1 ORAI1 OSCAR OTOS OXLD1
P2RY13 P2RY6 PABPC4 PAFAH2 PAGR1 PAIP2 PAPSS2 PARK7 PARL PARP3 PARP9 PAXBP1 PBRM1 PCBP2 PCDHA4 PCDHA8 PCDHB10 PCDHB11 PCDHB14 PCDHB16 PCDHB17P PCDHB3 PCDHB4 PCDHB7 PCDHB8
PCDHGA1 PCDHGA11 PCDHGA3 PCDHGB3 PCDHGB7 PCNX2 PCP4 PDCD2L PDK2 PDLIM7 PDRG1 PDS5A PDS5B PDXP PDZD9 PEAR1 PENK PEX10 PEX5 PEX7 PGA5 PGAM5 PGGHG PGM3 PHOSPHO2
PHRF1 PHYH PIEZO1 PIGO PIGV PIGY PIH1D1 PIK3AP1 PIM1 PINK1 PINX1 PIP5K1C PIP5KL1 PITPNC1 PITPNM1 PKN3 PLBD2 PLCD3 PLCL1 PLEC PLEKHB1 PLEKHG2 PLEKHG5 PLEKHO2 PLIN3
PLK4 PLPP5 PLXNA2 PMPCB PNISR POLA2 POLD2 POLE POLQ POLR1A POLR1F POLR2C POLR2J POM121 POMC POMK POP5 POP7 PPA2 PPARD PPDPF PPFIA4 PPM1F PPM1J PPM1N
PPOX PPP2CB PPP2R2D PPP3R1 PPP6R2 PPY PRCP PRKCG PRMT3 PRMT9 PRND PRODH2 PRPF18 PRPH PRPSAP1 PRR23A PRR5 PRRC2A PRSS57 PSMB4 PSMC3IP PSMC6 PSMD1 PSMD2 PSMD6
PSMG2 PSORS1C2 PTCD3 PTGDR2 PTGER3 PTGR1 PTK2B PTMA PTPN20 PTPRF PTPRU PTS PTTG1 PXMP2 PXN PYCARD PYROXD1 QTRT1 R3HCC1 RAB13 RAB27A RAB29 RAB2B RAB37 RAB3IP
RAD51AP1 RAD51D RAE1 RALGDS RAPGEF1 RAPH1 RARS1 RASAL1 RASGEF1A RASGRP2 RASL10A RASSF5 RBAK RBM17 RBM28 RBM45 RBM46 RBM4B RBP3 RBP7 RBPJL RBPMS RCC1 RCOR1 RDH11
REV1 REX1BD RFC3 RFWD3 RFX7 RGCC RGS3 RHBDD2 RHBDF2 RHOF RHOT1 RIMKLA RINT1 RIPOR3 RMC1 RMND5B RMP64 RNASEL RND2 RNF126 RNF139 RNF14 RNF150 RNF169 RNF215
RNF216 RNF41 RNF43 RNF8 RPGR RPL11 RPL14 RPL18A RPL26 RPL27 RPL36 RPL38 RPL5 RPL7L1 RPLP0 RPP14 RPP30 RPS14 RPS17 RPS20 RPS3A RPS5 RRAGA RRH RRM2
RRP1 RRP9 RSAD1 RTCA RTN2 RTN4 RTN4RL1 RUBCNL RWDD2A RXFP3 RYR1 S100A14 S100A6 S100A7A SAA3P SACK1E SAMD4A SAMD5 SAMD9L SCAP SCARA5 SCARNA2 SCD5 SCGB1C1 SCN2A
SCN3A SCN5A SCNN1G SCO2 SCRN2 SDHAF2 SEC14L5 SEC24C SECISBP2 SELENOI SELENOM SELL SEMA4C SENP3 SERPINB1 SF3B2 SGPL1 SH2D4B SH3BP5 SH3GL1 SH3GLB1 SHCBP1 SIK2 SIRT7 SIX5
SLC12A3 SLC12A9 SLC16A14 SLC25A38 SLC26A2 SLC2A4 SLC2A5 SLC30A1 SLC30A5 SLC35B1 SLC35E4 SLC35F3 SLC36A1 SLC37A2 SLC39A9 SLC41A3 SLC43A2 SLC48A1 SLC52A3 SLC7A6 SLC9A1 SLC9A4 SLCO2B1 SLFN12 SLX1B
SMARCD1 SMC3 SMIM12 SMIM5 SMOC1 SNAPC5 SNCG SNF8 SNHG12 SNHG7 SNORA16A SNORA17A SNORA44 SNORA61 SNORD110 SNORD19 SNORD1C SNORD53 SNORD83B SNORD93 SNORD99 SNRPD1 SNRPE SNRPG SNX15
SNX16 SNX19 SOCS1 SOCS2 SOCS3 SORCS2 SOST SPART SPATA20 SPNS1 SPR SPRYD4 SRCIN1 SRP9 SSH2 ST6GAL1 STAT6 STEAP1 STIM1 STK11 STK4 STOML1 STRA8 STUM STX3
STXBP3 SUCLG1 SUDS3 SUFU SUMO3 SUOX SUPT16H SWAP70 SWI5 SYN3 SYNGR4 SYT12 SYT8 TAAR9 TAFA2 TAMM41 TANGO2 TANGO6 TAP2 TAPBP TAS1R1 TATDN1 TBC1D21 TBC1D7 TBC1D9B
TBCC TBL3 TBX6 TCAF2 TCEA2 TCERG1 TCTN3 TEDC1 TEKT4 TEKT5 TELO2 TENT5A TENT5B TESK1 TESK2 TET1 TEX22 TEX261 TEX264 THAP11 THBD THBS3 THEM6 THUMPD2 TIMCC
TIMELESS TIMM21 TIMM22 TINF2 TIPE2 TJP2 TJP3 TK1 TKFC TLCD1 TLR1 TMCO1 TMED2 TMEM106C TMEM11 TMEM141 TMEM143 TMEM14A TMEM167B TMEM170A TMEM232 TMEM260 TMEM270 TMEM50A TMEM62
TMEM87B TMEM92 TMEM95 TMOD1 TMOD4 TMPRSS9 TNFAIP3 TNFRSF11B TNFRSF8 TNNI2 TNNT3 TNR TOMM40L TOP1MT TOR2A TOX4 TP53 TPD52L2 TPGS1 TPH2 TPRG1L TRABD2B TRAF5 TRAPPC3 TRAPPC3L
TRAPPC5 TREX1 TRIM21 TRIM31 TRIM46 TRIM69 TRMO TRMT10A TRPC4AP TRPM5 TRPV2 TSEN2 TSEN54 TSFM TSHR TSLIG3B TSPYL1 TSTD3P TTC12 TTC19 TTC5 TTC9B TTLL6 TUBB TYSND1
TYW3 UBE2F UBE2I UBE2K UBE2L6 UBE2Q1 UBE3D UBE4A UBOX5 UBR3 UCHL3 UCK1 UCKL1 UNC45A UPK1A UPK2 UQCRC1 URAD USF3 USH1G UTP25 VAT1 VAV2 VEGFA VGLL4
VIM VIPAS39 VKORC1 VPS18 VPS26A VPS35L VPS36 VPS50 VSIR WDR18 WDR37 WDR38 WDR41 WDR70 WDR77 WEE2 WFDC12 WFDC9 WIF1 WNT7B WRAP53 WSB2 WWOX YBX2 YJU2
YPEL2 ZAR1L ZBED3 ZBP1 ZBTB34 ZBTB39 ZBTB45 ZC2HC1A ZC3H10 ZC3H7A ZFTRAF1 ZMYM2 ZMYM5 ZMYND10 ZNF250 ZNF251 ZNF3 ZNF566 ZNF593 ZNF638 ZNF639 ZNF746 ZNF761 ZNF764 ZNF786
ZNF821 ZNG1A ZPBP ZSWIM7

Gene list: CTCF_CH12.LX_mm9_2
